# subunit

Organism: Homo sapiens
Source: Harmonizome dataset GeneRIF Biological Term Annotations
Set type: biological term
Association: gene-biological term associations from literature-supported statements describing functions of genes
Measurement: association by literature curation

Genes (1234):
KRT8, PRKCZ, CDK9, ADIPOQ, NEU1, RAD17, RNF25, MYOCD, G6PD, EPS15, ALAS1, HNF1A, DCTN1, NCR2, PIK3R2, RPS8, SOCS1, ATP6V0A1, MED29, GSTA1, DDX3X, CHTF8, TMEM102, IL13RA1, TAF1B,
PRDM1, CASR, NUAK1, SMAD4, HTR3C, IL13RA2, SPAG1, PPP3R1, C8G, ACTG1, CKS1B, NF2, HTR2A, CCNT1, PDGFA, CTCF, MT-CO2, CHRNB3, CGB3, KCNA4, NOA1, CFL1, NDUFB7, RRM1, FGFR2,
MAPK1, DEDD, CHRNA3, RAD21, SOD1, DSCC1, COIL, GABRA6, KCNJ8, IGF1R, CBX3, KCNA5, SMC3, CACNA2D1, SPTLC3, KCND3, CREB1, NOM1, GMPPA, BAZ2A, MTHFR, UVRAG, KCNJ11, NCF1, NSA2,
AGXT, ITGA8, NEDD4L, RNASEH2C, ATP5F1B, NFKBIZ, PRKDC, PIK3R1, SELE, STUB1, ACVR2A, RB1, PSMB2, WDR48, EIF2S3, KCNG3, PLK1, CLN3, TNF, LUZP4, PSMA6, NAA20, AP2M1, SDHAF2, CASP3,
C4BPB, TRPM2, OGDH, HSPB1, KCNV2, POLR2F, CPSF6, ERCC1, CHRNG, FBXW7, IGFALS, BLOC1S1, RPS10, DMC1, TRRAP, UGDH, MAD2L2, NEFH, SMAD3, NCBP2, GABRG2, ORC6, TMEM235, BDP1, SMO,
OGT, QTRT1, CHRNB2, PDGFB, CCNG1, MOCS2, NELFCD, AKAP8, GRIA1, GRIN1, P2RX6, LIN9, SPHKAP, DSCAM, IGFBP5, NCAPD2, ITGB3, GNAL, IKBKG, KMT2C, DAXX, NHERF1, IFNAR1, GTF2F2, ITGA2B,
AGGF1, NSMCE2, CD19, PSMA1, DNAJA3, MAP4, TBX5, SDHA, HCAR2, COL1A2, ILK, LEP, SFMBT1, CACNB1, CCL2, BRD7, MIR512-1, CXCL6, MUC1, CHRNA6, HSPA1A, IFNG, MAPK14, KCNC3, DAW1,
GSTA4, HHEX, VPS35, LMO4, CHMP6, CACNA1B, DCLRE1C, SERPINB2, S100A4, CYP2C9, PPP3CB, GNB5, MGAM, PIK3R4, ATP4B, MTA1, CDK6, PPP2R5D, KDM1A, IL2RG, BMI1, CHRNA4, GPS2, NDUFB10, PPARGC1A,
DDX10, F9, TCF3, NDUFS3, GRIA2, KCNMB1, MX1, RXRA, PRIM2, NAA25, ATP6V1E2, GABRA1, TKFC, ABCC8, ATP5F1A, F2R, MET, NETO1, CDC6, CACNA1C, PTCD3, ITGA10, CLOCK, EIF2B5, PTPN6,
HGF, PPP4C, H3-3A, GCLC, RHD, IRF1, SUCLA2, GZMA, CACNA1G, RORA, RNF7, CACNB4, ZFP36, NAA35, GSTP1, IFNGR1, CACNG2, AKAP1, AKT1, IL4R, CEP55, RHEB, RFC1, SCN5A, PPP1CA,
CAPN8, MYL12B, CXCL5, IL10RB, LIG4, VCAM1, KCNE4, BRMS1, HTR3A, SLC51A, GRIK1, LIF, LAMA4, NUB1, APH1A, POLD4, EIF3I, PIK3C3, ADIPOR1, TGFB1, GSK3A, KRTCAP2, ROCK1, PRKAB2, TMEM114,
GUCY1B1, GUCY1A1, ANAPC7, ADM, ARNT, ADCY8, UBE2G2, GEMIN6, DCTN6, TNNT2, IL23A, CAPNS1, CHRNA9, FOXL2, MED12, U2AF2, REL, IL6ST, RELB, RAC1, STMN1, MED17, GUCY1A2, IL12A, IDH3B,
AP3B1, RAD21L1, TAF9B, TTR, AXIN1, PDCD6IP, ATM, HTR2C, CD247, GAN, MTOR, HEXA, BAP1, EGFR, IRF5, TSG101, IFNB1, RAD51, REV3L, SOX9, INO80C, CIB2, WFS1, RIMS1, PRKACA,
KCNMB4, EIF3A, IL15RA, RS1, LAMA5, ABL2, PSMA7, RAD23A, MUC17, NFKBIA, EIF2A, ARPC2, PARP1, DRD2, SP1, NFATC2, TOR1A, TAP1, GNB1, SDHD, IFNAR2, VPS26A, PRKAA1, CAMK2B, GABRB3,
SRF, SAE1, CXCL8, KCNC4, PYCARD, PHKA2, RACK1, KCNIP4, MYH9, GP1BB, PTGS2, SH2D2A, BCL2L1, TLR6, GNG2, CRYAA, CNEP1R1, TAFAZZIN, TLR2, CDK2AP1, ESR1, PSME3, RHCE, IRS1, PRKCA,
PSMD13, APCS, PPP1R10, MDC1, POLH, INO80, KCNMB2, CDKN1B, NME1, KCNG4, CRKL, ITGA1, TAF10, ADGRE2, SIRT1, PTEN, KCNS3, CACNA1S, GRIN2A, ERCC2, TRIM40, PKD2, MAPRE3, SMAD2, MED19,
CBL, CIB4, CYBA, RPA1, RRM2B, PSMC4, OPRM1, PDE6G, GABRE, ATP6V1E1, GP1BA, ATP1B2, MTTP, CHRFAM7A, MAF1, SCFD1, CHMP1A, YES1, CHRNE, MAT2A, RPS13, CSNK1E, LHB, NCBP1, CFL2,
BRF1, MRPL10, GTF2H4, STX5, POMC, KCNC2, TAP2, ABL1, UCP2, DYNLRB1, TERC, FCER1A, AKAP10, SUPT5H, RPP14, ACAT1, SLC1A1, TMPRSS15, MSH4, TBK1, RTCB, DTL, RBCK1, ARHGEF9, PADI4,
UNC119, SCN4B, PIK3R5, HMOX1, PAX8, PSMB7, MITF, RNASEH2B, ORC1, CHMP7, NDUFS4, MTDH, FSHB, GABRB2, PPP2R5A, TSHR, LTB4R, C1QA, EIF3H, POLG, F8, CUL3, SMC2, STX6, ANXA5,
PCCA, INHBA, PPP3CA, PRKN, KDR, ANKRD2, KAT2A, POLR2J, KCNJ2, MT-CO3, FBXO3, CXCL1, INHBE, BANF1, CDC27, POLE, EIF6, HSPD1, CEBPB, KCNJ13, NUDT21, KCNC1, KCNE2, PAPPA, USP12,
NCF2, IL2RA, PPP6R1, GABBR1, RPA2, PPP1R12B, HPSE, CCND1, IDH3A, GNAI2, HTR3D, PPARD, KCNE3, CHMP1B, ITPA, RILP, STAT1, ARF1, MAP3K7, CEBPA, NUCLEOLIN, GPHA2, GP9, WDR5, NELFA,
APOB, SUMO2, INHBC, HGS, MAPT, ACTN4, COG7, GABRA4, STN1, MYC, RRM2, BHMT, ASAP1, STRN3, SIRT3, GPAA1, ARPC4, PTPA, MT-ATP8, HIF1A, PDE4A, IPO9, CAMK2A, PPM1D, PSMB1,
PDCD5, PSMC6, ERVW-1, STAG1, NDUFS2, HNRNPL, NCAPG2, CCR4, MTMR6, ANAPC15, MED1, ARID1B, GSK3B, TEP1, CALM1, NDUFA8, STAT5A, MTM1, POLG2, HCN3, VPS37A, RGS3, MSLN, BTRC, BLOC1S2,
CHMP3, SNW1, ITGB5, IL27, LHX3, MEF2A, KRT18, YWHAZ, GNAO1, KAT8, KCND2, MRI1, PCYT1A, PSMB8, ZMYND10, CHRM1, KCNQ2, AP3D1, OPRD1, GAK, POLR3B, ORC4, COX4I1, CDK5R1, PPP2CA,
GLRA1, GABBR2, COLEC11, GLRA2, F11, GH1, LMTK3, NCOA1, MRPL14, FOXO1, FANCL, LCP2, RPSA, IL12RB1, C1D, EXOC5, IL7, PSMD7, SERPINE1, CPN1, CCL11, MALSU1, POLD1, ORAI1, GNA15,
KCNMA1, ATP1B3, IGFBP3, PKM, NCAPD3, PPP2R1B, PHOX2A, TFAP2A, PSMB5, PRKAG2, ASIC1, SULT1E1, GRIN3A, PIK3R6, PDP1, LAS1L, SMARCA2, PSIP1, LAMA3, ITGB4, NCOR1, PPP2R1A, NFATC1, CDC20, CD74,
ALPL, RAD23B, TUBB3, ORC3, PHB1, RASD1, HEXIM1, ATP1A1, NEUROD1, RAB5A, LEF1, MIR452, WDR20, IL1B, COL1A1, KCNQ1, SPTLC1, ATP5MC1, PSMB10, HSPA5, PCNA, GSTT1, PRMT7, PKD1, ITGA4,
GNAI1, PRKAA2, TRPV4, GEMIN7, CHRNA1, MED15, STX1A, CYBB, C1QC, NRF1, MIR224, DPY30, CNOT8, FKBP1B, VAV1, PPP1R3B, BIRC5, POLR2G, GABPAP1, NAA30, G6PC3, ACTB, CR2, SLC3A1, ATXN7,
SPRED2, GABRB1, RBL2, ATP1A2, EIF3E, CD3E, XRCC5, MRM1, GTF2E1, PPP2R3A, ZBTB7B, AKAP8L, RBL1, A2M, CYP3A5, IGBP1, ZBTB7A, NOS2, ITGA5, COPS4, TRPV3, GRIA4, P2RX2, TDO2, ADAR,
FOXO3, JUN, ATP6V1H, NACA, SNAPC2, KCNMB3, TNFRSF8, MIF, EXOSC8, MTA3, KCNE1, CYP19A1, DEDD2, GRIN2B, CRYBB1, LGALS1, POLR2E, PPP2R5C, GPHN, ERCC3, VASP, NFE2L1, PPP2R2C, PRKG1, NOD2,
SNRNP70, IL6R, IL6, GRIA3, ADCY7, PARD6A, SURF1, KISS1R, UBE2I, ETS1, VEGFA, KCTD3, PPP4R4, MYO5A, ATP6V1B1, SCNN1A, POLD2, CHRNA5, MEP1B, MDM2, PSMA4, PRL, CDCA5, MOCS3, IDH3G,
HAX1, TRPC1, VPS72, MAT1A, RIOK1, MYCBP, NELFE, LIFR, FGA, ARF6, CACNA1A, ABCB1, AHR, ACE, CHRND, AR, MGAT3, EIF3K, BECN1, NDUFS6, CCNB1, CDC7, CXCR4, KCNQ3, INSR,
UBE2C, CCNH, COX5A, PSMB11, SRCAP, CHRNB4, PPP4R2, NDUFS8, MTG2, TSHB, MIR486-1, ATRX, FXYD2, ITGB1, SLX4, NOX4, STAT3, PRMT5, ITGAM, CSNK2A2, REV1, PDCD11, GABRA2, NF1, PICALM,
GTF2H5, ATP6V1C1, KCNA3, SLC1A5, PPP6C, COPS2, CDA, CSF2RB, CUL1, GRM1, SCYL2, ITGB2, YWHAQ, AP3M1, RNF31, HEMK2, PRKAR2A, CDK5RAP3, HP, CUL2, KMT2D, CSNK2A1, SCN1B, TRPV6, STK11,
GABRR1, WDR3, HOMER3, SMAD7, CIB3, RAG1, GRM6, C4BPA, ATP6V0A2, RTF1, TRAF2, MT-ND4, LHCGR, BUD23, NDUFB6, RAE1, CHMP2B, PHACTR3, ATP1B1, POLE2, APOBEC1, IKBKB, PON2, GNPTAB, SIGMAR1,
RAD1, CYFIP1, CGA, CDK5, UBA2, SNCAIP, CD28, CHRNA7, F13A1, PDE6C, VWF, BCL2, RYR2, GNAS, XPC, EDNRA, PAF1, COG6, GPSM3, FXYD1, MIR27A, PPP1R12A, CTNNB1, CAPN1, SCNN1G,
EIF2B2, PSMB4, MMP7, IL10, PPP1R14B, CACNA2D3, FCGR2A, SP3, KCNN4, CRBN, PRKAR1A, TXNL1, GCLM, GEMIN8, PTK2, NEDD8, WTAP, MTMR12, PPP2R2A, ADRB1, MT-ATP6, RRP1B, CERS2, MT-ND2, EMC6,
PIK3CG, RFC2, TAB1, GABPA, CABP1, PIK3IP1, TCIRG1, VHL, YWHAH, DRD1, THBS1, GLRB, KCNJ6, SDHB, GABRA5, RNASEH2A, CACNA2D4, DOCK2, PLCB2, SLC1A3, RPS19, CNGA1, SHH, PRKACB, PI4K2B,
RHOA, GABRD, SCN1A, AGAP3, ITGB6, F13B, GTF3C1, PRAME, NFKB1, MPL, POLD3, FAS, CACNA2D2, KAT2B, TACO1, ITGAV, CLCN2, EIF2B4, PAFAH1B1, KCNJ1, MAP3K1, ARF4, CNOT1, TRIM3, TNFRSF1A,
ATP5F1E, USP8, USP22, PDE3B, CAPN2, IFNLR1, EIF2B1, HNRNPD, FSHR, SLC9A1, ECT2, MED9, NDUFA9, HDAC6, NPY4R, FCGR2B, CHRNA2, MMP2, CHP2, IL2RB, IL2, PTPN3, ATP6V0C, VPS25, PRKD2,
ITGA6, PCCB, MT-CYB, GTF2H2, CSF2RA, NELFB, GSN, PSMA3, RAPSN, SCNN1B, MIR21, PDE6H, CFTR, KCNB1, SMC1A, H3C15, SEPTIN9, JAK3, DFFA, HDAC1, SCN2A, CDKAL1, TAS1R2, PPP2R2B, POLR3A,
KCNA1, VPS29, GNPTG, RELA, DFFB, ITGA3, SIRT2, INHA, PIK3CA, GLI1, LRRC7, TERT, PLG, WRAP53, MED8, HIC1, CNGB3, SLC16A1, NOX1, MMP1, PAX6, AGT, IGF1, SLC6A4, BLM,
MRPL44, RPS3, NUCB1, NOLC1, CASP8, ACTL6A, HDAC3, KAT5, METTL17, SETX, XRCC6, FST, IL7R, DOK7, MAPK3, KCNH2, SCN3B, CCT5, CHTF18, POLDIP3, PSEN1, P2RX3, SMARCB1, GNB4, ENO2,
LMNA, TNFSF10, PSMB9, RGS14, MAP2K2, KEAP1, GNA13, DDB1, NONO, NFKB2, IL15, CD40, MIB2, NFE2L2, DDB2, CISD1, DLAT, ANP32A, PDHA1, VPS16, ASGR1, STAT2, NEFL, CRYAB, SPTLC2,
API5, CDC25B, ATF6, COG4, CDK1, IL12B, MAGED1, PSMD11, SSR3, ITGB8, SIAH2, GABRA3, ADGRL1, SMARCA4, RGS9, RBBP4, POU1F1, IKBKE, PSMD1, TRAC, NDUFS7, APP, ATP6V0E2, CIITA, IL10RA,
MSH5, NDUFS5, GRPR, HTR3E, VKORC1, KLK3, CLN6, PDP2, KLRK1, C1QB, ETS2, G6PC1, NDC80, ATP1A3, SF3B1, NR4A1, PPP1CC, VPS36, HSF2, PON1, MED22, GNB3, MED25, MRM2, MBD3,
GRIN3B, PIAS3, STRAP, APC2, QTRT2, PPP2R2D, SCN4A, MSI1, KCNJ3, PA2G4, FOXP3, PIH1D1, KCNIP2, SUMO1, MT-ND1, SRC, PKD1L3, PRKAB1, NGFR, NHLRC1, PHF10, FKBP3, RYR1, SNX27, CCT2,
POLA1, PSMD4, PAK1, FCAR, CCNE1, PRKAG3, COLEC10, ATP6V0A4, ITGA2, POU5F1, NCAPH2, SNCA, STAMBP, MRM3, MTG1, PRKAG1, CASP4, DBT, RCAN1, SLC16A4, ATF4, TP53, TRPV1, G6PC2, AP1M1,
USP46, PIK3CB, HTR3B, GTF2H1, ASGR2, NR3C1, NOP56, NFKBIE, ESR2, MED13L, PPP4R3A, PIN1, CNGB1, CHUK, PPP1R12C, MT-CO1, BACE1, ABCC9, KCNN3, GABPB1, GTF2F1, INHBB, NDUFAF7, CHRNB1, SDHC,
MAPK8, LEPR, PINX1, UBD, NIP7, POLR2A, CSNK2B, JAK1, SYK
